Organism: Drosophila melanogaster
Source: FlyEnrichr library GO Biological Process GeneRIF Predicted zscore
Set type: genes predicted for the term from their co-expression with genes already linked to it

Genes (16):
ADD1 BubR1 Chro CoRest FLASH Hmr mbt Mgtor mu2 nito Nup153 pea polybromo Rox8 Sfmbt snama

Gene set: regulation of chromosome segregation (GO:0051983)
